Organism: Homo sapiens
Source: Enrichr library PFOCR Pathways 2023
Set type: genes read from a pathway figure of a published paper
Resource: https://pfocr.wikipathways.org/

Genes (9):
- EGF (epidermal growth factor)
- EGFR (epidermal growth factor receptor)
- GRB2 (growth factor receptor bound protein 2)
- HBEGF (heparin binding EGF like growth factor)
- IGF1 (insulin like growth factor 1)
- IGF1R (insulin like growth factor 1 receptor)
- SHE (Src homology 2 domain containing E)
- TGFA (transforming growth factor alpha)
- VEGFA (vascular endothelial growth factor A)

Gene set: PMC4514180 F4
Study: PMC4514180
